regulation of action potential
Bos taurus, Gene Ontology annotations

Any process that modulates the frequency, rate or extent of action potential creation, propagation or termination. This typically occurs via modulation of the activity or expression of voltage-gated ion channels.

Identifier: GO:0098900
Parent terms: is a regulation of membrane potential; is a regulation of biological process
Regulates: regulates action potential
Child terms with annotated genes: regulation of skeletal muscle contraction via regulation of action potential (1); negative regulation of action potential (1); positive regulation of action potential (2); regulation of cardiac muscle cell action potential (12); regulation of membrane repolarization during action potential (1); regulation of neuronal action potential (4); regulation of action potential firing rate (2)
Aspect: biological process
Evidence codes: IEA electronic annotation

Genes annotated directly (2):
- KCNB1 (potassium voltage-gated channel subfamily B member 1): involved in, IEA
- KCNK16 (potassium two pore domain channel subfamily K member 16): involved in, IEA

Further genes annotated to more specific terms (22):
AKAP9, ANK2, CAV3, CTNNA3, DSC2, DSP, GBA1, GJA5, HCN4, JUP, KCNJ2, KCNK3, KCNK9, NALCN, NALF1, NPS, RNF207, RYR2, SUMO1, TMEM161B, TRPM4, UNC80
